Fanconi anemia complementation group A
Xenopus laevis, Alliance of Genome Resources disease annotations

A Fanconi anemia that has material basis in homozygous or compound heterozygous mutation in the FANCA gene on chromosome 16q24.

Identifier: DOID:0111095
Synonyms: FANCA; FANCA-RELATED CONDITION; FANCONI ANEMIA, GROUP A
Parent terms: is a autosomal recessive disease; is a Fanconi anemia
Evidence codes: IEA electronic annotation

Associated genes (1):
- fanca.L (FA complementation group A L homeolog): implicated via orthology, IEA based on FANCA (Hsa)
